# RPS15

Organism: Homo sapiens
Source: miEAA, NPInter precursor

microRNAs (2):
hsa-mir-1260b, hsa-mir-99a
